PMC12103066-FEBS-292-2688-s001.pdf-61-ENSG00000074047_GLI2
Homo sapiens, Harmonizome dataset Rummagene Transcription Factor Associations 2026

Study: PMC12103066
Set type: transcription factor
Association: gene-transcription factor associations from automated text-mining of biomedical literature
Measurement: association by text-mining

Genes (30):
HSD3B7, SUCLG2, PEX5, SLC25A43, FUCA1, MPV17, AKAP12, PLXNA1, IL1R1, CHRAC1, CDCA7, TFPI2, OPHN1, PEX11B, RAB24, B4GALT5, PLEKHA8, SMARCD3, LIMS2, LRATD2, GSN, FBXL2, EPN1, LBHD1, PCBD2,
ECM1, KALRN, RICTOR, MNS1, ARRDC2
